microRNA set: SUMOylation of ubiquitinylation proteins
Species: Homo sapiens
Database: miEAA, miRPathDB Reactome mature

microRNAs (19):
- hsa-miR-34a-3p
- hsa-miR-1203
- hsa-miR-30a-3p
- hsa-miR-5007-5p
- hsa-miR-4797-5p
- hsa-miR-3161
- hsa-miR-324-5p
- hsa-miR-652-3p
- hsa-miR-8067
- hsa-miR-4475
- hsa-miR-4707-3p
- hsa-miR-376a-2-5p
- hsa-miR-635
- hsa-miR-6508-5p
- hsa-miR-133b
- hsa-miR-423-3p
- hsa-miR-4312
- hsa-miR-624-5p
- hsa-miR-125b-5p
